Organism: Mus musculus
Source: Gene Ontology annotations
Aspect: molecular function
Evidence codes: EXP inferred from experiment; IBA biological aspect of ancestor; IDA direct assay; IEA electronic annotation; IGI genetic interaction; IMP mutant phenotype; ISO sequence orthology; ISS sequence or structural similarity; TAS traceable author statement

Genes annotated directly (9):
- Lpin1 (lipin 1): enables, IDA PMID:17158099; IGI with Lpin2 (part of triglyceride biosynthetic process) PMID:24133206; IMP (part of triglyceride biosynthetic process) PMID:24133206; IDA PMID:21397848; 4 more
- Lpin2 (lipin 2): enables, IDA PMID:17158099; IDA PMID:19717560; IGI with Lpin1 PMID:24133206; IEA; 2 more
- Lpin3 (lipin 3): enables, IDA PMID:17158099; IEA; IBA
- Plpp1: enables, IDA PMID:10359651; IMP PMID:19215222; IDA PMID:8702556; TAS PMID:9733709; 5 more
- Plpp2: enables, IEA; ISS; IBA; ISO; 1 more
- Plpp3: enables, EXP PMID:12925589; IEA; ISS; IBA; 1 more
- Plpp4: enables, IEA; ISS; IBA; ISO
- Plpp5: enables, IEA; ISS; IBA; ISO
- Plpp6: enables, IEA; ISO

Genes annotated directly: enables, IBA (5):
- Plppr1
- Plppr2
- Plppr3
- Plppr4
- Plppr5

GO term: phosphatidate phosphatase activity
Catalysis of the reaction: a 1,2-diacylglycerol 3-phosphate + H2O = a 1,2-diacyl-sn-glycerol + phosphate.
Identifier: GO:0008195
Synonyms: phosphatidate phosphohydrolase activity
Parent terms: is a lipid phosphatase activity
